mitochondrial L-ornithine transmembrane transport (GO:1990575)
Homo sapiens, miEAA, GO Annotations indirect mature

microRNAs (42):
hsa-miR-1227-3p, hsa-miR-1295b-3p, hsa-miR-15a-5p, hsa-miR-15b-5p, hsa-miR-16-5p, hsa-miR-193b-3p, hsa-miR-195-5p, hsa-miR-1976, hsa-miR-218-5p, hsa-miR-24-3p, hsa-miR-3176, hsa-miR-3186-5p, hsa-miR-3190-5p, hsa-miR-375-3p, hsa-miR-378a-3p, hsa-miR-3922-3p, hsa-miR-3926, hsa-miR-423-3p, hsa-miR-4252, hsa-miR-4279, hsa-miR-4537, hsa-miR-455-3p, hsa-miR-4722-3p, hsa-miR-4731-5p, hsa-miR-4786-5p,
hsa-miR-5089-5p, hsa-miR-548c-3p, hsa-miR-548s, hsa-miR-5589-5p, hsa-miR-619-5p, hsa-miR-6499-3p, hsa-miR-6506-5p, hsa-miR-6516-5p, hsa-miR-668-5p, hsa-miR-6720-3p, hsa-miR-6727-3p, hsa-miR-6728-3p, hsa-miR-6747-3p, hsa-miR-6771-3p, hsa-miR-6807-5p, hsa-miR-6849-3p, hsa-miR-7-5p
